GO term: extracellular matrix of synaptic cleft
Species: Bos taurus
Database: Gene Ontology annotations
Description: The portion of the extracellular matrix that lies within the synaptic cleft.
Identifier: GO:0098965
Synonyms: ECM of synaptic cleft; synaptic cleft ECM
Parent terms: is a specialized extracellular matrix; part of synapse-associated extracellular matrix
Aspect: cellular component
Evidence codes: IEA electronic annotation

Genes annotated directly (1):
- LAMA5 (laminin subunit alpha 5): is active in, IEA
